# RP11-44D19.1

Organism: Homo sapiens
Source: miEAA, NPInter mature

microRNAs (15):
hsa-miR-103a-2-5p, hsa-miR-144-3p, hsa-miR-202-3p, hsa-miR-216a-3p, hsa-miR-27b-3p, hsa-miR-300, hsa-miR-3681-3p, hsa-miR-381-3p, hsa-miR-452-3p, hsa-miR-4676-3p, hsa-miR-485-3p, hsa-miR-487a-3p, hsa-miR-490-3p, hsa-miR-539-3p, hsa-miR-6884-5p
